Organism: Canis lupus familiaris
Source: Gene Ontology annotations
Aspect: biological process
Evidence codes: IBA biological aspect of ancestor; IEA electronic annotation

Genes annotated directly (1):
- CCK (cholecystokinin): involved in, IEA; IBA

Genes annotated directly: involved in, IEA (6):
- A0A8I3Q1S3
- CLPS (colipase)
- CLPSL2 (colipase like 2)
- CYP39A1 (cytochrome P450 family 39 subfamily A member 1)
- DAO (D-amino acid oxidase)
- UCN3 (urocortin 3)

Further genes annotated to more specific terms (42):
TLR9, TFF1, NOD2, FABP2, EZR, NPPC, TFF2, AQP1, KCNQ1, NEUROG1, TFF3, VIL1, SLC26A7, PBLD, GHRL, ASAH2, F11R, TIFAB, STRAP, CD36, SLC4A9, SOX9, ENPP7, PLS1, LEP,
VSIG1, TJP2, INAVA, MUC4, TLR4, CHRM3, KCNMA1, IL10RA, CRACD, UGCG, CHRM1, NPC1, HRH2, NPC1L1, CHRM5, NPR2, LIMA1

GO term: digestion
The whole of the physical, chemical, and biochemical processes carried out by multicellular organisms to break down ingested nutrients into components that may be easily absorbed and directed into metabolism.
Identifier: GO:0007586
Parent terms: is a multicellular organismal process
Child terms with annotated genes: digestive system process (40); lipid digestion (6)
